Organism: Mus musculus
Source: Alliance of Genome Resources curated wild-type expression (part 2 of 2)
Aspect: anatomical structure

Genes expressed here, continued:
- Rgs4: (TS28, RT-PCR)
- Elf3: (TS28, knock-in reporter) PMID:24194600
- Fabp2: (TS28, RT-PCR)
- Gstt2: (TS28, RT-PCR)
- Ypel3: (TS28, knock-in reporter) PMID:24194600
- Cd14: (TS28, RT-PCR)
- Cd248: (TS28, knock-in reporter) PMID:24194600
- Dpm2: (TS28, knock-in reporter) PMID:24194600
- Trim39: (TS28, knock-in reporter) PMID:24194600
- Lrrk1: (TS28, knock-in reporter) PMID:24194600
- Fbxl22: (TS28, knock-in reporter) PMID:24194600
- Ezr: (TS28, RT-PCR)
- Tfb2m: (TS28, RT-PCR)
- Rtraf: (TS28, knock-in reporter) PMID:24194600
- Ywhah: (TS28, RT-PCR)
- St14: (TS28, RT-PCR) PMID:20152175
- Ret: (TS28, RT-PCR)
- Chuk: (TS28, RT-PCR)
- P2ry1: (TS28, RT-PCR)
- Carmn: (TS28, knock-in reporter) PMID:34694145
- Gsdme: (TS28, RT-PCR)
- Nisch: (TS28, knock-in reporter) PMID:24194600
- Zzef1: (TS28, knock-in reporter) PMID:24194600
- Sox4: (TS28, RT-PCR)
- Slc7a8: (TS28, RT-PCR)
- Smurf1: (TS28, knock-in reporter) PMID:24194600
- Pepd: (TS28, RT-PCR)
- Irgm1: (TS28, RT-PCR)
- Map2k6: (TS28, RT-PCR)
- Kdr: (TS28, RT-PCR)
- Apoe: (TS28, RT-PCR)
- Csnk2a1: (TS28, RT-PCR)
- Lamb3: (TS28, RT-PCR)
- Tmpo: (TS28, RT-PCR)
- Aph1a: (TS28, knock-in reporter) PMID:24194600
- Hnf1b: (TS23, immunohistochemistry) PMID:11934848
- Nf1: (TS28, RT-PCR)
- Nedd4: (TS28, knock-in reporter) PMID:24194600
- Nid1: (TS28, RT-PCR)
- Nup62: (TS28, knock-in reporter) PMID:24194600
- Col6a2: (TS28, knock-in reporter) PMID:24194600
- Cdx2: (TS28, RT-PCR)
- Zbtb5: (TS28, knock-in reporter) PMID:24194600
- Wnt2b: (TS28, knock-in reporter) PMID:24194600
- Ephb4: (TS28, RT-PCR)
- Ckap4: (TS28, knock-in reporter) PMID:24194600
- Cd22: (TS28, RT-PCR)
- Abcg1: (TS28, RT-PCR)
- Adipor2: (TS28, knock-in reporter) PMID:24194600; (TS28, RT-PCR)
- Crip1: (TS28, RT-PCR)
- Oprl1: (TS28, RT-PCR)
- Ube2g1: (TS28, knock-in reporter) PMID:24194600
- Atg3 (autophagy related 3): (TS28, knock-in reporter) PMID:24194600
- Arf1 (ARF GTPase 1): (TS28, knock-in reporter) PMID:24194600
- Lpar1: (TS28, RT-PCR)
- Rarg: (TS28, RT-PCR)
- Ube2j1 (ubiquitin-conjugating enzyme E2J 1): (TS28, knock-in reporter) PMID:24194600
- Laptm5: (TS28, RT-PCR)
- Dcn: (TS24, RNA in situ) PMID:7961765
- Myl6: (TS28, RT-PCR)
- Rara: (TS28, RT-PCR)
- Cd8a: (TS28, RT-PCR)
- Prlr: (TS28, RT-PCR)
- Eef1a2: (TS28, RT-PCR)
- F7: (TS28, RT-PCR)
- Cdk5: (TS28, RT-PCR)
- Hoxc6: (TS28, RT-PCR)
- Pnoc (prepronociceptin): (TS28, RT-PCR)
- Nefh: (TS28, RT-PCR)
- Fkbp5: (TS28, RT-PCR)
- Jtb: (TS28, knock-in reporter) PMID:24194600
- Elmo3: (TS28, knock-in reporter) PMID:24194600
- Npsr1: (TS28, knock-in reporter) PMID:24194600
- Eef1a1: (TS28, RT-PCR)
- Klf7: (TS28, knock-in reporter) PMID:24194600
- Aard: (TS28, knock-in reporter) PMID:24194600
- Prkacb: (TS28, RT-PCR)
- Mns1 (meiosis-specific nuclear structural protein 1): (TS28, RT-PCR)
- Irs1: (TS28, RT-PCR)
- Itga5: (TS28, RT-PCR); (TS28, RT-PCR) PMID:11809759; 1 more
- Plcb1: (TS28, RT-PCR)
- Prkcd: (TS28, RT-PCR)
- Usp38: (TS28, knock-in reporter) PMID:24194600
- Cnr1: (TS28, RT-PCR)
- Gabarapl2: (TS28, knock-in reporter) PMID:24194600
- Adgrg6: (TS28, RT-PCR) PMID:21124978
- Nol4l: (TS28, knock-in reporter) PMID:24194600
- Ppox: (TS28, RT-PCR)
- Hspa4l (heat shock protein 4 like): (TS28, RT-PCR)
- Myl4: (TS28, RT-PCR)
- Cp: (TS28, RT-PCR)
- Plpp3: (TS28, knock-in reporter) PMID:24194600
- Synm: (TS28, knock-in reporter) PMID:24194600
- Mdm2: (TS28, RT-PCR)
- Ash2l (ASH2 like histone lysine methyltransferase complex subunit): (TS28, knock-in reporter) PMID:24194600
- Sstr1: (TS28, RT-PCR)
- Aurkb: (TS28, RT-PCR)
- Bag1: (TS28, RT-PCR)
- Prdm4: (TS28, knock-in reporter) PMID:24194600
- Pkn1: (TS28, knock-in reporter) PMID:24194600
- Rtkn: (TS28, RT-PCR)
- Sema6c (sema domain, transmembrane domain (TM), and cytoplasmic domain, (semaphorin) 6C): (TS28, RT-PCR)
- Nr2c2: (TS28, RT-PCR)
- Arg1: (TS28, RT-PCR)
- Igkc: (TS28, RT-PCR)
- Igh-V7183: (TS28, RT-PCR)
- Ptpn18: (TS28, RT-PCR)
- Hlx: (TS19, RNA in situ) PMID:8901056; (TS20, RNA in situ) PMID:8901056; 1 more
- B3galt2: (TS28, RT-PCR)
- Zfp395 (zinc finger protein 395): (TS28, knock-in reporter) PMID:24194600
- Stard10: (TS28, knock-in reporter) PMID:24194600
- Slc40a1: (TS28, RT-PCR)
- Pdgfra: (TS28, western) PMID:11809759; (TS26, immunohistochemistry) PMID:11809759; 1 more
- Mapkapk2: (TS28, RT-PCR); (TS28, knock-in reporter) PMID:24194600
- Hcrtr1: (TS28, RT-PCR)
- Chst3: (TS28, RT-PCR)
- Rps4x: (TS28, RT-PCR)
- Lmbr1: (TS28, RT-PCR)
- Gal: (TS28, knock-in reporter) PMID:24194600; (TS28, RT-PCR)
- Dgcr2: (TS28, RT-PCR)
- Mmp7: (TS28, RT-PCR)
- Zfp609 (zinc finger protein 609): (TS28, knock-in reporter) PMID:24194600
- Ntsr1: (TS28, RT-PCR)
- Celsr2: (TS28, RT-PCR)
- Tlr2: (TS28, RT-PCR)
- Ppp4r2: (TS28, knock-in reporter) PMID:24194600
- Nin: (TS28, knock-in reporter) PMID:24194600
- Hoxa2: (TS28, RT-PCR)
- Leprotl1: (TS28, knock-in reporter) PMID:24194600
- Tfeb: (TS28, knock-in reporter) PMID:24194600
- Abhd8: (TS28, knock-in reporter) PMID:24194600
- Ptch2: (TS28, RT-PCR)
- Bcl3: (TS28, knock-in reporter) PMID:24194600
- Ppard: (TS28, RT-PCR)
- Uts2: (TS28, knock-in reporter) PMID:24194600
- Hsd3b5: (TS28, RT-PCR)
- Jak3: (TS28, RT-PCR)
- Bnip5: (TS28, knock-in reporter) PMID:24194600
- Prkcg: (TS28, RT-PCR)
- Pml: (TS28, RT-PCR)
- Mcm7: (TS28, RT-PCR)
- Gsk3b: (TS28, RT-PCR)
- Commd9: (TS28, knock-in reporter) PMID:24194600
- Dnase1l2 (deoxyribonuclease 1-like 2): (TS28, knock-in reporter) PMID:24194600
- Gnb1: (TS28, RT-PCR)
- Adipor1: (TS28, RT-PCR); (TS28, knock-in reporter) PMID:24194600
- Slc6a11: (TS28, RT-PCR)
- Krt19: (TS19, immunohistochemistry) PMID:19527784
- Frk: (TS28, RT-PCR)
- Ntan1: (TS28, RT-PCR)
- Esrrg: (TS28, RT-PCR)
- Cebpz: (TS28, RT-PCR)
- S1pr4: (TS28, RT-PCR)
- Mtcp1: (TS28, RT-PCR)
- Sqstm1: (TS28, RT-PCR)
- Gria4: (TS28, RT-PCR)
- Dip2a (disco interacting protein 2 homolog A): (TS28, knock-in reporter) PMID:26605542
- Azgp1: (TS28, RT-PCR)
- Rexo2: (TS28, knock-in reporter) PMID:24194600
- Rora: (TS28, RT-PCR)
- Pard3: (TS28, knock-in reporter) PMID:24194600
- Smoc1: (TS28, knock-in reporter) PMID:24194600
- Rnf121: (TS28, knock-in reporter) PMID:24194600
- Notch3: (TS28, RT-PCR); (TS25, RT-PCR) PMID:14702043; 2 more
- Ube2e2: (TS28, knock-in reporter) PMID:24194600
- Bad: (TS28, RT-PCR)
- Epas1: (TS28, knock-in reporter) PMID:24194600
- Gria1: (TS28, RT-PCR)
- Srms: (TS28, RT-PCR)
- Atp6v0d1: (TS28, RT-PCR)
- Zfyve21 (zinc finger, FYVE domain containing 21): (TS28, knock-in reporter) PMID:24194600
- Fgf9: (TS28, RT-PCR)
- Cldn12: (TS28, knock-in reporter) PMID:24194600
- Psmc1: (TS28, RT-PCR)
- Cd38: (TS28, RT-PCR)
- Ddx39a: (TS28, knock-in reporter) PMID:24194600
- Prelp: (TS28, knock-in reporter) PMID:24194600
- Igh-8: (TS28, RT-PCR)
- Adora2b (adenosine A2b receptor): (TS28, RT-PCR)
- Lmnb1: (TS28, RT-PCR)
- Tulp3: (TS28, knock-in reporter) PMID:24194600
- Adamts5: (TS28, RT-PCR)
- Rhod: (TS28, RT-PCR)
- Kcnq2: (TS28, RT-PCR)
- Efcab14: (TS28, knock-in reporter) PMID:24194600
- Cd2: (TS28, RT-PCR)
- Oxtr: (TS28, knock-in reporter) PMID:24194600
- Gria2: (TS28, RT-PCR)
- Ackr4: (TS28, RT-PCR)
- Jak2: (TS28, RT-PCR)
- Drd1: (TS28, RT-PCR)
- Vegfa: (TS28, RT-PCR)
- Trpm5: (TS28, RT-PCR)
- Faf1: (TS28, RT-PCR)
- Marveld2: (TS28, knock-in reporter) PMID:24194600
- Rgs2: (TS28, RT-PCR)
- Ctdsp1: (TS28, knock-in reporter) PMID:24194600
- Psmf1: (TS28, knock-in reporter) PMID:24194600
- Rgs5: (TS28, RT-PCR)
- Dlk1: (TS19, immunohistochemistry) PMID:19527784
- Itgb4: (TS28, RT-PCR)
- Alas2: (TS28, RT-PCR)
- Jup: (TS28, RT-PCR)
- Sst: (TS28, knock-in reporter) PMID:24194600
- Ptn: (TS28, RT-PCR)
- Dctn2: (TS28, knock-in reporter) PMID:24194600
- Col1a2: (TS28, knock-in reporter) PMID:24194600
- Tgm3: (TS28, knock-in reporter) PMID:24194600
- Emc8: (TS28, knock-in reporter) PMID:24194600
- Ywhaq: (TS28, RT-PCR)
- Bmp8a: (TS28, RT-PCR)
- Ubxn7: (TS28, knock-in reporter) PMID:24194600
- Ocln: (TS28, RT-PCR)
- Ap4e1: (TS28, knock-in reporter) PMID:24194600
- Dapk1: (TS28, knock-in reporter) PMID:24194600
- Hars1: (TS28, RT-PCR)
- Prkca: (TS28, RT-PCR)
- Plcg1: (TS28, RT-PCR)
- Efemp2 (epidermal growth factor-containing fibulin-like extracellular matrix protein 2): (TS28, knock-in reporter); (TS28, RT-PCR)
- Inf2: (TS28, knock-in reporter) PMID:24194600
- Txnip: (TS28, knock-in reporter) PMID:24194600
- Edn2: (TS28, knock-in reporter) PMID:24194600
- Pom121: (TS28, knock-in reporter) PMID:24194600
- Dag1: (TS19, immunohistochemistry) PMID:17676646; (TS28, RT-PCR)
- Htr1d: (TS28, RT-PCR)
- Egf: (TS28, RT-PCR)
- Bid (BH3 interacting domain death agonist): (TS28, RT-PCR)
- Arglu1: (TS28, RT-PCR) PMID:30698747
- Ap3s2: (TS28, knock-in reporter) PMID:24194600
- Ryk: (TS28, RT-PCR)
- Vil1: (TS28, RT-PCR)
- Adk: (TS28, RT-PCR)
- En1: (TS28, RT-PCR)
- Map4k2: (TS28, RT-PCR)
- Cd55: (TS28, RT-PCR)
- Ino80d: (TS28, knock-in reporter) PMID:24194600
- Synrg: (TS28, knock-in reporter) PMID:24194600
- Sox6: (TS28, RT-PCR)
- Adcy4: (TS28, RT-PCR)
- Slc45a3: (TS28, knock-in reporter) PMID:24194600
- Atp6v0a4: (TS28, knock-in reporter) PMID:24194600
- Ada: (TS28, RT-PCR)
- Brca2: (TS28, RT-PCR)
- Stat5a: (TS28, RT-PCR)
- Fzd10: (TS28, RT-PCR)
- Ppm1g: (TS28, RT-PCR)
- Gabra3 (gamma-aminobutyric acid type A receptor subunit alpha 3): (TS28, RT-PCR)
- Clu: (TS24, RNA in situ) PMID:8354695
- Ccng1: (TS28, RT-PCR)
- Hoxc8: (TS28, RT-PCR)
- Prkcq: (TS28, RT-PCR)
- Pla2g2c: (TS28, RT-PCR)
- Tsg101: (TS28, RT-PCR)
- Itga6: (TS28, RT-PCR)
- Slc6a13: (TS28, RT-PCR)
- Grin2c: (TS28, RT-PCR)
- Pdx1: (TS23, knock-in reporter) PMID:18294628; (TS28, RT-PCR); 1 more
- Rufy3: (TS28, knock-in reporter) PMID:24194600
- Itga2: (TS28, RT-PCR)
- Wnt3: (TS28, RT-PCR)
- Vcl: (TS28, RT-PCR)
- Strn4: (TS28, knock-in reporter) PMID:24194600
- Gas1 (growth arrest specific 1): (TS28, RT-PCR)
- Pafah1b2: (TS28, RT-PCR)
- Ywhaz: (TS28, RT-PCR)
- F10: (TS28, knock-in reporter) PMID:24194600
- Prdx2: (TS28, RT-PCR)
- Sun2: (TS28, knock-in reporter) PMID:24194600
- B3gnt2: (TS28, RT-PCR)
- Gabrq: (TS28, RT-PCR)
- Rln1: (TS28, knock-in reporter) PMID:24194600
- Atf2: (TS28, knock-in reporter) PMID:24194600
- Sdf4: (TS28, RT-PCR)
- Bax (BCL2-associated X protein): (TS28, RT-PCR)
- Tmem237: (TS28, knock-in reporter) PMID:24194600
- Pawr: (TS28, knock-in reporter) PMID:24194600
- Klf3: (TS28, RT-PCR)
- Comt: (TS28, knock-in reporter) PMID:24194600
- Hspb1: (TS28, RT-PCR)
- Bag3: (TS28, knock-in reporter) PMID:24194600
- Gla: (TS28, RT-PCR)
- Tkt: (TS28, RT-PCR)
- Rnaset2b: (TS28, knock-in reporter) PMID:24194600
- Capn7: (TS28, RT-PCR)
- Trappc2b: (TS28, knock-in reporter) PMID:24194600
- Gfpt1: (TS28, knock-in reporter) PMID:24194600
- Cyp7b1: (TS28, RT-PCR)
- Nos2: (TS28, RT-PCR)
- Kif2c: (TS28, knock-in reporter) PMID:24194600
- Smim11 (small integral membrane protein 11): (TS28, knock-in reporter) PMID:24194600
- Slc35d1: (TS28, knock-in reporter) PMID:24194600
- Tpcn2 (two pore segment channel 2): (TS28, knock-in reporter) PMID:24194600
- Acvrl1: (TS28, knock-in reporter); (TS28, RT-PCR)
- Nefl: (TS28, RT-PCR)
- Ak2: (TS28, RT-PCR)
- Slc39a5 (solute carrier family 39 (metal ion transporter), member 5): (TS28, knock-in reporter) PMID:24194600
- Hadh: (TS28, RT-PCR)
- Hgf: (TS26, RT-PCR) PMID:11809759; (TS28, RT-PCR) PMID:11809759; 1 more
- Prkcz: (TS28, RT-PCR)
- Ppp2cb: (TS28, knock-in reporter) PMID:24194600
- Prkar2a: (TS28, RT-PCR)
- Kifc3 (kinesin family member C3): (TS28, knock-in reporter) PMID:24194600
- Ppt2: (TS28, knock-in reporter) PMID:24194600
- Ctdspl2: (TS28, knock-in reporter) PMID:24194600
- Dhx16: (TS28, knock-in reporter) PMID:24194600
- Oaz1: (TS28, RT-PCR)
- Pfkfb4: (TS28, knock-in reporter) PMID:24194600
- Ddx3x: (TS28, RT-PCR)
- Inpp5e (inositol polyphosphate-5-phosphatase E): (TS28, knock-in reporter) PMID:24194600
- Emg1: (TS28, knock-in reporter) PMID:24194600
- C9orf72: (TS28, knock-in reporter) PMID:24194600
- Caskin2: (TS28, knock-in reporter) PMID:24194600
- Fbxo11 (F-box protein 11): (TS28, knock-in reporter) PMID:24194600
- Otud6b: (TS28, knock-in reporter) PMID:24194600
- Ccl9: (TS28, RT-PCR)
- Usp2: (TS28, knock-in reporter) PMID:24194600
- Cep250: (TS28, RT-PCR)
- Foxa1: (TS20, RNA in situ) PMID:8187630
- Cyp2e1: (TS28, knock-in reporter) PMID:24194600
- Lrp5: (TS28, RT-PCR)
- Igf2r: (TS28, RT-PCR)
- Jun (Jun proto-oncogene, AP-1 transcription factor subunit): (TS28, RT-PCR)
- Hhex (hematopoietically expressed homeobox): (TS28, RT-PCR) PMID:11809759
- Cer1: (TS28, RT-PCR)
- Shc3: (TS28, RT-PCR)
- Adcyap1r1: (TS28, knock-in reporter) PMID:24194600
- Eaf1: (TS28, knock-in reporter) PMID:24194600
- Pon2: (TS28, RT-PCR); (TS28, knock-in reporter) PMID:24194600
- Ctdspl: (TS28, knock-in reporter) PMID:24194600
- Ric8b (RIC8 guanine nucleotide exchange factor B): (TS28, knock-in reporter) PMID:24194600
- Nxn: (TS28, knock-in reporter) PMID:24194600
- Slc2a2: (TS28, knock-in reporter) PMID:24194600
- mt-Nd3: (TS28, RT-PCR)
- Ddrgk1: (TS28, knock-in reporter) PMID:24194600
- Dicer1: (TS28, knock-in reporter) PMID:24194600
- Tmprss2: (TS28, RT-PCR) PMID:20152175
- Rbm34: (TS28, knock-in reporter) PMID:24194600
- Faim2: (TS28, RT-PCR)
- Izumo1r: (TS28, knock-in reporter) PMID:24194600
- Gpr37: (TS28, RT-PCR)
- Fabp6: (TS28, RT-PCR)
- Pcgf2: (TS28, knock-in reporter) PMID:24194600
- Cftr: (TS28, RT-PCR)
- Rab23: (TS28, knock-in reporter) PMID:24194600
- Pafah1b3: (TS28, RT-PCR)
- Aopep: (TS28, knock-in reporter) PMID:24194600
- Chgb: (TS28, RT-PCR)
- Mtch2: (TS28, knock-in reporter) PMID:24194600
- Pcdh18: (TS28, knock-in reporter) PMID:24194600
- Cd47: (TS28, RT-PCR)
- Ei24: (TS28, RT-PCR)
- Utrn: (TS28, RT-PCR)
- Cdk2: (TS28, western) PMID:11809759
- Slc6a9: (TS28, RT-PCR)
- Prkaca: (TS28, RT-PCR)
- Stk26: (TS28, knock-in reporter) PMID:24194600
- Btbd1: (TS28, knock-in reporter) PMID:24194600
- Idh2: (TS28, RT-PCR)
- Dvl3: (TS28, RT-PCR)
- Vcam1 (vascular cell adhesion molecule 1): (TS28, RT-PCR) PMID:11809759; (TS26, RT-PCR) PMID:11809759
- Tnf: (TS28, RT-PCR)
- Ccnb1: (TS28, RT-PCR)
- Ramp1 (receptor (calcitonin) activity modifying protein 1): (TS28, knock-in reporter) PMID:24194600
- Zfp148: (TS28, knock-in reporter) PMID:24194600
- Prr15l: (TS28, knock-in reporter) PMID:24194600
- Dvl2: (TS28, RT-PCR)
- Fabp3: (TS28, RT-PCR)
- Zfp871 (zinc finger protein 871): (TS28, knock-in reporter) PMID:24194600
- Cox4i1: (TS28, RT-PCR)
- M6pr: (TS25, RNA in situ) PMID:1319896
- Avpr1b: (TS28, RT-PCR)
- Tac2: (TS28, RT-PCR)
- Jag1: (TS27, RT-PCR) PMID:14702043; (TS20, RT-PCR) PMID:14702043; 1 more
- Bdkrb1: (TS28, RT-PCR)
- Ube2b: (TS28, knock-in reporter) PMID:24194600
- Myh11 (myosin, heavy polypeptide 11, smooth muscle): (TS28, RT-PCR); (TS28, knock-in reporter) PMID:33356387
- Mtmr1: (TS28, RT-PCR)
- Penk: (TS28, RT-PCR); (TS28, knock-in reporter) PMID:24194600
- Tmem51: (TS28, knock-in reporter) PMID:24194600
- Slc2a1: (TS28, RT-PCR)
- Ghrh: (TS28, RT-PCR)
- Dnajc3: (TS28, RT-PCR)
- Arl10: (TS28, knock-in reporter) PMID:24194600
- B3galnt1: (TS28, RT-PCR)
- Itga4: (TS28, RT-PCR)
- F2rl1: (TS28, RT-PCR) PMID:20152175
- Kcnma1: (TS28, RT-PCR)
- Slc6a12: (TS28, RT-PCR)
- Gata4: (TS28, knock-in reporter) PMID:30530745
- Cd8b1: (TS28, RT-PCR)
- Acadm: (TS28, knock-in reporter) PMID:24194600
- Laptm4a: (TS28, RT-PCR)
- Slc9a4: (TS28, knock-in reporter) PMID:24194600
- Pvalb: (TS28, RT-PCR)
- Pde1c: (TS28, RT-PCR)
- Rps29: (TS28, RT-PCR)
- Aqp1: (TS28, knock-in reporter) PMID:24194600
- Jak1: (TS28, RT-PCR)
- Mat2a: (TS28, knock-in reporter) PMID:24194600
- Coq2: (TS28, knock-in reporter) PMID:24194600
- Twsg1: (TS28, RT-PCR)
- Ctso: (TS28, knock-in reporter) PMID:24194600
- Jund: (TS28, RT-PCR)
- Fos: (TS28, RT-PCR)
- Itgb5: (TS28, RT-PCR)
- Ahnak (AHNAK nucleoprotein): (TS28, knock-in reporter) PMID:24194600
- Ptger3: (TS28, RT-PCR)
- Asb8: (TS28, knock-in reporter) PMID:24194600
- Gcsam: (TS28, RT-PCR)
- Fas: (TS28, RT-PCR)
- Tubb4a (tubulin, beta 4A class IVA): (TS28, RT-PCR)
- Ache: (TS28, RT-PCR)
- Shmt1: (TS28, knock-in reporter) PMID:24194600
- Slc39a7: (TS28, knock-in reporter) PMID:24194600
- Mtnr1a: (TS28, RT-PCR)
- Il2rg: (TS28, RT-PCR)
- Wnt5b (WNT family member 5B): (TS28, RT-PCR); (TS28, knock-in reporter) PMID:24194600
- Acta2: (TS26, immunohistochemistry) PMID:11809759; (TS28, western) PMID:11809759
- Fgd1 (FYVE, RhoGEF and PH domain containing 1): (TS28, RT-PCR)

Further genes annotated to more specific terms (2):
Usp48, Muc5b

Structure: gallbladder
Identifier: EMAPA:17202
Parent terms: part of liver and biliary system
Child terms with annotated genes: gallbladder epithelium (6); gallbladder lamina propria (1); gallbladder smooth muscle (4)
